acalculous cholecystitis
Homo sapiens, Harmonizome dataset DISEASES Text-mining Gene-Disease Association Evidence Scores

Set type: disease
Association: gene-disease associations from automated text-mining of biomedical literature
Measurement: association by text-mining

Genes (26):
- CCK (cholecystokinin)
- TDH (L-threonine dehydrogenase (pseudogene))
- ALPG (alkaline phosphatase, germ cell)
- ALPP (alkaline phosphatase, placental)
- ALPL (alkaline phosphatase, biomineralization associated)
- F12 (coagulation factor XII)
- NASP (nuclear autoantigenic sperm protein)
- CRP (C-reactive protein)
- MSR1 (macrophage scavenger receptor 1)
- RBMS1 (RNA binding motif single stranded interacting protein 1)
- GGT1 (gamma-glutamyltransferase 1)
- ARHGEF12 (Rho guanine nucleotide exchange factor 12)
- EFS (embryonal Fyn-associated substrate)
- GUSB (glucuronidase beta)
- NFIC (nuclear factor I C)
- NFIX (nuclear factor I X)
- MDK (midkine)
- LY96 (lymphocyte antigen 96)
- PTGIR (prostaglandin I2 receptor)
- LARS1 (leucyl-tRNA synthetase 1)
- CLDN1 (claudin 1)
- CD4 (CD4 molecule)
- LEP (leptin)
- CLDN7 (claudin 7)
- PPT1 (palmitoyl-protein thioesterase 1)
- ERAS (ES cell expressed Ras)
